# box C/D methylation guide snoRNP complex

Organism: Dictyostelium discoideum
Source: Gene Ontology annotations
Aspect: cellular component
Evidence codes: IBA biological aspect of ancestor; IEA electronic annotation

A ribonucleoprotein complex containing a box C/D type RNA that is capable of ribose-2'-O-methylation of target RNAs. Box C/D type RNAs are widespread in eukaryotes and in Archaea, suggesting that an RNA-based guide mechanism for directing specific RNA 2'-O-ribose methylations was present in the common ancestor of Archaea and Eukarya.

Genes annotated directly (5):
- DDB_G0268098 (hypothetical protein): part of, IEA; IBA
- DDB_G0279755 (OB fold-containing protein, nucleic acid binding): part of, IBA
- fbl (rRNA 2'-O-methyltransferase): part of, IBA
- nhp2l1 (U4/U6 small nuclear ribonucleoprotein): part of, IBA
- nol5a (NOP5 family protein): part of, IEA; IBA

Identifier: GO:0031428
Synonyms: box C/D snoRNP ribose 2'-O methylase complex
Parent terms: is a box C/D RNP complex
